Gene list: tight junction
Species: Homo sapiens
Database: Harmonizome dataset COMPARTMENTS Text-mining Protein Localization Evidence Scores
Description: An occluding cell-cell junction that is composed of a branching network of sealing strands that completely encircles the apical end of each cell in an epithelial sheet; the outer leaflets of the two interacting plasma membranes are seen to be tightly apposed where sealing strands are present. Each sealing strand is composed of a long row of transmembrane adhesion proteins embedded in each of the two interacting plasma membranes. (Gene Ontology, GO_0005923)
Set type: cellular component
Association: protein-cellular component associations from automated text-mining of biomedical literature
Measurement: association by text-mining

Genes (415):
OCLN, TJP1, CLDN7, CLDN1, CLDN5, CLDN4, CLDN3, TJP2, CDH1, F11R, CLDN16, MARVELD2, CGN, TJP3, CLDN8, CLDN6, CLDN11, CLDN14, CLDN18, CLDN15, CLDN2, CLDN10, PARD6A, CLDN19, CDH5,
CLDN12, PATJ, JAM3, MARVELD3, GJA1, PALS1, AFDN, MYLK, NECTIN1, ALB, MPDZ, RAB13, MMP9, CDH2, YBX3, CLDN9, CD81, TNF, ABCB1, SYMPK, MYLK3, IGSF5, AQP4, CXADR, DSP,
AMOT, GRHL2, VEGFA, ANGPT1, PARD3, CTNND1, CTNNB1, DNAH8, MMP2, IL1B, CLDN17, POPDC1, MICALL2, GUK1, ICAM1, SRC, JUP, INS, AKT1, CDC42, SLC25A16, ESAM, CLDN25, RAC3, RAC1,
SLC2A1, FN1, CAV1, TLR4, NPHS1, AQP5, CRB3, JAM2, PLEKHA7, KRT18, JAML, TFF3, CNTN1, AMOTL1, CCL2, ILDR1, EPPIN, CDX2, TLR2, TGFB1, ABCG2, BEND5, CFTR, BEND3, NISCH,
PRSS8, CLMP, WNK4, MUC2, CALCOCO2, LSR, ILDR2, PARD3B, EZR, DPP4, ANGPT2, DSG1, RPE65, GJD2, KNG1, DLG4, AQP3, GJB2, IL10, TGFB3, LIN7A, ABCC4, YES1, TSLP, DSG2,
NOS3, ALPG, ALPL, ALPP, VCL, MAGI2, TRIM10, EXOSC1, DEFB129, DEFB106A, SNRNP35, IL36B, SERPINI2, VCAM1, PARD6B, TF, HGF, CGNL1, MAEA, F8, CXCL8, RHOC, EGFR, SI, DLG1,
MAPK14, F2RL1, OLFM3, TIAM1, IL6, KRT8, FLG, TAP1, KIRREL1, SIPA1L3, CASP3, CLN5, NHERF1, RPTN, MAP2K2, VWF, ALPI, MPO, KCNK17, DNTT, SOX18, RAC2, CLDN22, GJB1, PDZK1,
KCNJ1, CD79A, AMOTL2, HBA1, SMURF1, TERT, IL13, HBA2, GJC1, FTL, SLC22A8, FTH1, SCRIB, TIMCC, MUC5B, CNTNAP1, FGF2, CLDN20, ABCC2, YBX1, CRB1, IGF1, SYNPO, KLF4, RLBP1,
SCARB1, LNX1, GFAP, GDNF, S100A4, ERBB2, CD44, MGAM, JUN, FGFBP3, MAGI1, PLAT, CTTN, CLCNKB, TACSTD2, RAPGEF2, KRT3, TMEM204, HNF4A, TLR5, CD4, ZEB1, HAPLN3, ATP11A, CSN1S1,
KRT7, SNAI1, MARK2, IVL, TNFRSF1B, CDSN, TFRC, UPK2, UPK3A, LIN7C, SLC35F2, STK11, ATP1B1, EHF, ZEB2, VSIG1, NPHS2, MRPS7, MYO9B, XPNPEP1, SLC2A2, HBEGF, CEACAM1, TNFRSF1A, ITGAM,
FGF7, ACE, TIMP1, NHERF2, KRT19, PLEKHA1, SELE, KRT20, EVL, BSND, MSN, MUC16, UBN1, PTPN13, GPR158, CCND1, LALBA, SMAD2, CFAP251, SMAD4, PLEKHA2, ARHGAP17, GSTA4, ESPN, GSTA2,
EMP1, NEDD4L, ILK, TG, EPHA5, GPR155, NHS, DSC2, VASH1, PDGFC, RICTOR, MUC1, VASP, MMP3, NEDD4, ST14, TRAF4, CCR2, GSTA3, AQP1, RDX, PTGS2, NR3C2, NOD2, EPHA2,
GSTA1, IGSF11, MAPK9, KLF2, PTPN11, ARHGAP30, GJB3, DSC1, EPHA1, FSHR, TSPO, LRP2, PIGR, F2RL3, ELP5, CTNNA1, GATA6, ACTR3, NECTIN2, EPHA7, MIR212, POU3F4, PGF, ABCC1, BSPRY,
ROCK1, MYD88, SLC9A3, PPP2R1A, MMP7, SLC15A1, ROCK1P1, TAT, CERCAM, MMP14, ESRP1, FGF1, EFNA1, RALGAPA1, AKR7A3, FRMPD2, MOG, RCCD1, ELF3, ARHGEF11, SLC16A1, SHROOM2, RNGTT, TGFBR1, DEFB106B,
NEXN, ARHGEF18, ARHGAP31, FOXP3, PAX6, KCNH1, CAT, ETV5, MICALL1, PTPRJ, MAPK3, CASR, PTEN, KRT14, RND3, MBTPS1, PDGFD, CALM3, CALM2, CALM1, CDH18, CREB5, GJB6, CDH17, PKP2,
DSG3, DNM2, EPS8, OVOL1, CACNG1, SLCO1A2, TTR, SORBS1, CD24, EPHA3, TLR1, CCL11, SOD2, TFF2, GDF9, PJVK, SST, DKKL1, GJA5, KRT5, MUC6, DEFA6, HYAL3, PARD6G, MIR31,
EEA1, CCM2, TMCC2, RAB25, SRRM1, CD99L2, EXTL1, ERVW-1, KRT76, ZHX2, ABCA6, ATP1A4, PRX, GKN2, NOTCH1
